Organism: Homo sapiens
Source: DisGeNET, all sources
Class: Pathologic Function

Score 0.3 or more (2):
CTLA4 SH2B3

Score 0.1 to 0.3 (68):
- ADA (adenosine deaminase)
- ADAR (adenosine deaminase RNA specific)
- AIRE (autoimmune regulator)
- ARVCF (ARVCF delta catenin family member)
- BTK (Bruton tyrosine kinase)
- SERPING1 (serpin family G member 1)
- C1R (complement C1r)
- CAV1 (caveolin 1)
- CD19 (CD19 molecule)
- CCR6 (C-C motif chemokine receptor 6)
- COMT (catechol-O-methyltransferase)
- CR2 (complement C3d receptor 2)
- CCN2 (cellular communication network factor 2)
- DNASE1L3 (deoxyribonuclease 1L3)
- FLT1 (fms related receptor tyrosine kinase 1)
- GP1BB (glycoprotein Ib platelet subunit beta)
- GPR35 (G protein-coupled receptor 35)
- HLA-DPA1 (major histocompatibility complex, class II, DP alpha 1)
- HLA-DPB1 (major histocompatibility complex, class II, DP beta 1)
- HLA-DQB1 (major histocompatibility complex, class II, DQ beta 1)
- HLA-DRB1 (major histocompatibility complex, class II, DR beta 1)
- IL2RG (interleukin 2 receptor subunit gamma)
- IL6 (interleukin 6)
- IL7R (interleukin 7 receptor)
- IRF5 (interferon regulatory factor 5)
- ITK (IL2 inducible T cell kinase)
- ITPR3 (inositol 1,4,5-trisphosphate receptor type 3)
- LCK (LCK proto-oncogene, Src family tyrosine kinase)
- LIG4 (DNA ligase 4)
- MIF (macrophage migration inhibitory factor)
- MST1 (macrophage stimulating 1)
- PAX4 (paired box 4)
- PRTN3 (proteinase 3)
- RAG1 (recombination activating 1)
- RAG2 (recombination activating 2)
- RMRP (RNA component of mitochondrial RNA processing endoribonuclease)
- RREB1 (ras responsive element binding protein 1)
- TBX1 (T-box transcription factor 1)
- TCF4 (transcription factor 4)
- HNF1A (HNF1 homeobox A)
- HIRA (histone cell cycle regulator)
- UFD1 (ubiquitin recognition factor in ER associated degradation 1)
- WAS (WASP actin nucleation promoting factor)
- WIPF1 (WAS/WASL interacting protein family member 1)
- ZAP70 (zeta chain of T cell receptor associated protein kinase 70)
- SEC24C (SEC24 homolog C, COPII component)
- RNASEH2A (ribonuclease H2 subunit A)
- CORIN (corin, serine peptidase)
- TREX1 (three prime repair exonuclease 1)
- TNFRSF13B (TNF receptor superfamily member 13B)
- SAMHD1 (SAM and HD domain containing deoxynucleoside triphosphate triphosphohydrolase 1)
- PTPN22 (protein tyrosine phosphatase non-receptor type 22)
- TRAC (T cell receptor alpha constant)
- C1GALT1C1 (C1GALT1 specific chaperone 1)
- ICOS (inducible T cell costimulator)
- CHD7 (chromodomain helicase DNA binding protein 7)
- IFIH1 (interferon induced with helicase C domain 1)
- DCLRE1C (DNA cross-link repair 1C)
- RNASEH2B (ribonuclease H2 subunit B)
- NHEJ1 (non-homologous end joining factor 1)
- KIAA0319L (KIAA0319 like)
- ITCH (itchy E3 ubiquitin protein ligase)
- RNASEH2C (ribonuclease H2 subunit C)
- LMNB2 (lamin B2)
- TNFRSF13C (TNF receptor superfamily member 13C)
- LACC1 (laccase domain multifunctional purine nucleosidase 1)
- STOX1 (storkhead box 1)
- JMJD1C (jumonji domain containing 1C)

Disease: Autoimmune state
UMLS: C0004368
